# positive regulation of synaptic transmission, glutamatergic

Organism: Gallus gallus
Source: Gene Ontology annotations
Aspect: biological process
Evidence codes: IBA biological aspect of ancestor; IEA electronic annotation

Any process that activates, maintains or increases the frequency, rate or extent of glutamatergic synaptic transmission, the process of communication from a neuron to another neuron across a synapse using the neurotransmitter glutamate.

Genes annotated directly (1):
- RELN (reelin): involved in, IEA

Genes annotated directly: involved in, IBA (4):
- CACNG2 (calcium voltage-gated channel auxiliary subunit gamma 2)
- CACNG3 (calcium voltage-gated channel auxiliary subunit gamma 3)
- CACNG4 (calcium voltage-gated channel auxiliary subunit gamma 4)
- NPS (neuropeptide S)

Identifier: GO:0051968
Synonyms: up regulation of synaptic transmission, glutamatergic; up-regulation of synaptic transmission, glutamatergic; upregulation of synaptic transmission, glutamatergic
Parent terms: is a positive regulation of synaptic transmission; is a regulation of synaptic transmission, glutamatergic
Regulates: positively regulates synaptic transmission, glutamatergic
